# creatine kinase activity

Organism: Bos taurus
Source: Gene Ontology annotations
Aspect: molecular function
Evidence codes: IBA biological aspect of ancestor; IEA electronic annotation; ISS sequence or structural similarity

Catalysis of the reaction: ATP + creatine = N-phosphocreatine + ADP + 2 H+.

Genes annotated directly (4):
- CKB (creatine kinase B): enables, IEA; ISS; ISS (occurs in brown adipose tissue; positively regulates adaptive thermogenesis; part of futile creatine cycle); IBA
- CKM (creatine kinase, M-type): enables, IEA; ISS; IBA
- CKMT1A (creatine kinase, mitochondrial 1A): enables, IEA; IBA
- CKMT2 (creatine kinase, mitochondrial 2): enables, IEA; IBA

Identifier: GO:0004111
Parent terms: is a kinase activity; is a phosphotransferase activity, nitrogenous group as acceptor
